Organism: Homo sapiens
Source: ChEA3, ARCHS4 co-expression library
Content: the 300 genes whose expression follows the factor's most closely across public RNA-seq samples

Co-expressed genes (300):
RTN3, FXYD6, RTN1, PGRMC1, PNMA1, SCD5, GUCY1B1, CMTM5, SLC6A1, NT5C3A, DNM3, CAVIN2, BSCL2, SYT11, TUBB1, GABARAPL2, TMEM59L, MLLT11, ESAM, MAP3K7CL, RGS18, LY6G6F, PTCRA, NAP1L3, BEX4,
MFAP3L, SH3BGRL2, MMD, CXCR2P1, TUBA8, RUFY1, ENKUR, DDX11L9, ACRBP, TREML1, PIP4P2, FRMD3, TSPAN3, DDX11L10, DNER, GP6, GET1, PHYHIPL, USP11, AQP10, GP9, H2AC6, NAT8B, SCGB1C2, SERINC1,
YWHAQ, CLEC1B, GNG11, SMIM5, SCGB1C1, SEPTIN5, BEND2, GP1BA, LY6H, FEZ1, TERF2IP, EHD3, SLC22A17, STXBP1, PF4V1, MIR1199, PLA2G12A, LIMS1, NRCAM, GSTA4, SELP, RGS6, ELOVL7, PRKAR2B, CABP5,
WHAMMP2, NDRG4, APOD, MLH3, RNF11, FAXDC2, PPBPP2, DDX11L2, CFAP161, NDUFA5, ENO2, PPBP, RAB27B, RAB6A, PAIP2, KIF28P, PKIA, PLAAT1, KIFAP3, ATL1, GFI1B, SMOX, TSPAN7, ALOX12, TMEM40,
PTP4A2P2, MTURN, SNN, ATAT1, CPNE5, PREPL, NXPH1, ITFG1, ATCAY, YWHAH, DDX11L1, HTRA1, CLASP2, CRMP1, PNMA2, LGALSL, PF4, CA10, PRKAR1B, CTNNA2, REEP1, GNG3, RAB3A, C1QL2, CLIP3,
TRAPPC3L, RAB31, APBB1, PNMA8A, PFN2, MAGED4B, TUBB2A, GNAO1, MAPK10, STMN4, NAP1L5, KIF5A, RRM2P3, GNB5, NRGN, ATP6V0E2, MARCHF2, SSBP2, FAIM2, VSTM2A, OLIG1, EID1, DLGAP1, NCAM1, PTGS1,
BEX1, NREP, WASF1, RTL8C, NDFIP1, SCN1B, RPL12, ARNT2, GRAP2, MAGED2, TNR, ARMCX3, ASTN1, TRIM40, SH3BGRL, SEZ6L, RPL23AP7, DAPP1, NT5M, GAD1, NAPB, RCAN2, SPX, KIF3C, CAMTA1,
GNG2, MAP2, SLC24A3, FNBP1L, GPRC5B, B4GAT1, CALM2, SNAP91, SAMD14, BCAN, RPS11, HPCAL4, CCDC92, TSPYL4, NLGN3, TCEAL7, SH3GL2, ATP6V0A1, TUBA1A, LGALS12, GPM6B, LEPROT, OLFM1, RPS10, MEGF11,
TRIM2, PRUNE1, MAPRE2, GRIA4, ITGA2B, DNAJC6, CEND1, MAPRE3, GP1BB, CLCN4, ZNF185, KCNIP1, NRXN3, TMEM35A, EIF1B, MTA2, ENDOD1, MAPT, TAGLN3, GSTA6P, TUBB2B, MTRNR2L12, MAGED1, E2F6P4, GLYATL1P1,
HNRNPL, DYNC1I1, KPNB1, DPP6, WSB1, CADM2, SNRPN, TRO, PJA1, SCHIP1, RAB6B, MAGEH1, CAPZA2, SEC14L5, BAALC, IDS, DDX11L16, UBA52, MINDY1, WBP2, RPL27, NGRN, NKAIN4, MAX, SPARCL1,
CNRIP1, RAB4A, TTC3, STX1A, PCDHGC3, BLCAP, EPN2, PCYT1B, SPOCK1, RPS17, GDI1, PJA2, ZNF365, KIF2A, PPP2R2B, CLDN5, GGTA1P, WASF3, RUFY3, PDE1A, CDK5R1, MAP1LC3B, STMN1, TMEM91, NRSN2,
TTC9B, RSU1, SYNGR1, PRKACB, PRRT2, RPL29, MAP1A, RAB3C, RCC2, ATP1A2, ATP9A, BEX3, CLU, HCLS1, SULT4A1, B3GAT1, ANKRD46, LCP1, U2AF2, RAB11A, CCDC175, SKP1, NPTN, NOVA1, SNCB

Transcription factor: TSC22D1 (TSC22 domain family member 1)
